Organism: Drosophila melanogaster
Source: Alliance of Genome Resources disease annotations
Evidence codes: IEA electronic annotation

Associated genes (1):
- G9a (G9a): implicated, CEA (G9a<DD1>) PMID:21245904; CEA (G9a<DD2>) PMID:21245904; CEA (G9a<DD1>|G9a<DD2>) PMID:21245904 | implicated via orthology, IEA based on EHMT1 (Hsa), Ehmt1 (Mmu)

Disease: Kleefstra syndrome 1
A Kleefstra syndrome that is characterized by severe mental retardation, hypotonia, microcephaly, epileptic seizures, flat face with hypertelorism, synophrys, anteverted nares, everted lower lip, carp mouth with macroglossia, and heart defects and that has material basis in a microdeletion in the chromosome region 9q34.3 or by a point mutation in the EHMT1 gene located in that region.
Identifier: DOID:0060352
Synonyms: 9q34.3 deletion syndrome; 9q34.3 microdeletion syndrome; 9q34 deletion syndrome; 9q subtelomeric deletion syndrome; 9q- syndrome; chromosome 9q34.3 deletion syndrome
Parent terms: is a autosomal dominant disease; is a chromosomal deletion syndrome; is a Kleefstra syndrome
